Organism: Mus musculus
Source: PTMsigDB
Category: kinase substrate sites curated by PhosphoSitePlus

Substrates and sites (32):
- Acaca (acetyl-Coenzyme A carboxylase alpha): S79
- Becn1 (beclin 1, autophagy related): S91
- Ccdc88a (coiled coil domain containing 88A): S245
- Cnbp (cellular nucleic acid binding protein): T173
- Cycs (cytochrome c, somatic): T29
- Gabbr2 (gamma-aminobutyric acid type B receptor subunit 2): S783
- Gckr (glucokinase regulatory protein): S481
- Gfpt1 (glutamine fructose-6-phosphate transaminase 1): S259
- Klf10 (Kruppel-like transcription factor 10): T188
- Lipe (lipase E, hormone sensitive type): S559
- Map4 (microtubule-associated protein 4): S914
- Mff (mitochondrial fission factor): S129; S146; S129; S146
- Nudt14 (nudix hydrolase 14): T141
- O88447: S520
- P10853: S36
- Pak2 (p21 (RAC1) activated kinase 2): S20
- Pde4b (phosphodiesterase 4B, cAMP specific): S304
- Pdlim5 (PDZ and LIM domain 5): S177
- Pikfyve (phosphoinositide kinase, FYVE type zinc finger containing): S307; S48
- Pnpla2 (patatin-like phospholipase domain containing 2): S406
- Q61037: S1388
- Q8K4Q0: S722; S792
- Rb1 (RB transcriptional corepressor 1): S804
- Sirt7 (sirtuin 7): T264
- Slc12a1 (solute carrier family 12, member 1): S126
- Smurf1 (SMAD specific E3 ubiquitin protein ligase 1): S148
- Tbc1d1 (TBC1 domain family, member 1): S700; S231; T499; S621; T253; S660; T590
- Tbc1d17 (TBC1 domain family, member 17): S168
- Tbc1d4 (TBC1 domain family, member 4): S595; S764; S711; S348; S577
- Tet2 (tet methylcytosine dioxygenase 2): S97
- Tnni3 (troponin I, cardiac 3): S151; S23
- Ulk1 (unc-51 like kinase 1): S555

Kinase: AMPKA1/Prkaa1
